Organism: Homo sapiens
Source: Gene Ontology annotations
Aspect: molecular function
Evidence codes: IDA direct assay

Genes annotated directly (2):
- CR1: enables, IDA PMID:2972794
- MASP2 (MBL associated serine protease 2): enables, IDA PMID:22949645

GO term: complement component C4b binding
Binding to a C4b product of the classical complement cascade.
Identifier: GO:0001855
Parent terms: is a opsonin binding; is a complement binding
